# neuroblast fate determination (GO:0007400)

Organism: Drosophila melanogaster
Source: FlyEnrichr library GO Biological Process GeneRIF Predicted zscore
Set type: genes predicted for the term from their co-expression with genes already linked to it

Genes (24):
Ada3, aPKC, Cdc6, chm, chn, Csp, CycC, Dlip3, Drep2, fwe, Gas41, ix, Kdm4A, mbt, MED24, MRG15, mts, Pc, pea, PQBP1, Su(H), SuUR, tgo, Utx
